cell cell contacts variant four emb WBPhenotype:0001126
Caenorhabditis elegans, WormEnrichr library Phenotypes WormBase 2018

Set type: genes associated with a phenotype

Genes (40):
- C40H5.8 (pseudo)
- cin-4 (DNA topoisomerase-like protein cin-4)
- cyp-31A2 (CYtochrome P450 family)
- dao-5 (Nucleolar protein dao-5)
- ddx-23 (putative ATP-dependent RNA helicase DDX23)
- dli-1 (Dynein light intermediate chain)
- hpo-41 (pseudo)
- ify-1 (Securin-like protein)
- K08E5.4 (pseudo)
- let-99 (Protein let-99)
- lig-1 (DNA ligase 1)
- lin-5 (Spindle apparatus protein lin-5)
- lrg-1 (pseudo)
- mbk-2 (Dual specificity tyrosine-phosphorylation-regulated kinase mbk-2)
- mcm-5 (DNA replication licensing factor mcm-5)
- mei-1 (Meiotic spindle formation protein mei-1)
- mel-28 (Protein mel-28)
- mex-6 (Zinc finger protein mex-6)
- mix-1 (Mitotic chromosome and X-chromosome-associated protein mix-1)
- npl-4.1 (Nuclear protein localization protein 4 homolog 1)
- npl-4.2 (Nuclear protein localization protein 4 homolog 2)
- pold-1 (DNA polymerase delta catalytic subunit)
- pri-2 (DNA primase large subunit)
- prp-38 (Pre-mRNA-splicing factor 38)
- puf-3 (PUM-HD domain-containing protein)
- ran-1 (GTP-binding nuclear protein ran-1)
- ran-3 (Regulator of chromosome condensation)
- rfc-1 (Replication factor C subunit 1)
- rfc-3 (Replication factor C subunit 3)
- rfc-4 (Replication factor C subunit 4)
- rnr-1 (Ribonucleoside-diphosphate reductase large subunit)
- rpa-1 (putative replication factor A 73 kDa subunit)
- rpb-11 (putative DNA-directed RNA polymerase II subunit RPB11)
- rsa-1 (Serine/threonine-protein phosphatase 2A regulatory subunit rsa-1)
- sart-3 (Spliceosome associated factor 3, U4/U6 recycling protein)
- sld-2 (Ribosome biogenesis protein NOP53)
- T24C4.5 (DNA primase)
- tat-5 (Phospholipid-transporting ATPase;putative phospholipid-transporting ATPase tat-5)
- top-2 (DNA topoisomerase 2 top-2)
- zyg-11 (Early embryogenesis protein zyg-11)
